# Histone deacetylases, class I (HDAC)

Organism: Homo sapiens
Source: HGNC gene groups

Members (4):
HDAC3, HDAC1, HDAC8, HDAC2

Identifier: HGNC group 989
Parent terms: subgroup of Histone deacetylase superfamily (HDAC, SIRT)
